CRAMP1 (Homo sapiens): relations recorded in MSigDB transcription factor motif sets

CRAMP1 has its expression controlled by LEF1; TP53.